Organism: Homo sapiens
Source: ENCORI (starBase), predicted sites supported by Argonaute CLIP-seq

Targets (1434):
AAR2, ABCA2, ABCG1, ABHD10, ABHD17B, ABHD17C, ABHD2, ABI2, ABL2, ABRAXAS1, AC008012.1, AC008695.1, AC010547.4, AC013477.1, AC022384.1, AC069257.3, AC091167.2, AC092143.1, AC116366.1, AC244197.3, ACADVL, ACBD5, ACP1, ACSL4, ACTB,
ACVR2B, ADA2, ADAM10, ADAR, ADCY1, ADCY3, ADCY6, ADD1, ADGRL4, ADM2, ADPGK, ADRB2, ADSL, AEBP2, AFF1, AFF4, AGO1, AGPAT3, AHCTF1, AK2, AK3, AKIRIN2, AL022238.3, AL049629.2, AL049844.1,
AL121758.1, AL135905.2, AL139011.2, AL358472.7, AL441992.2, ALAD, ALB, ALDH1L1, ALDH3A2, ALDH5A1, ALG10B, ALG11, ALX4, AMOT, AMPD2, ANAPC7, ANGPT2, ANK2, ANKFY1, ANKRD1, ANKRD11, ANKRD40, ANKRD46, ANKRD50, ANKRD52,
ANO6, ANP32E, ANTXR1, AP001931.1, AP001931.2, AP1AR, AP2B1, AP3M2, APC, APLN, APLP2, APOLD1, AQP3, AREL1, ARF1, ARF6, ARHGAP32, ARHGEF12, ARID1A, ARID3B, ARL10, ARL13B, ARL8B, ARMC1, ARPC2,
ARRB2, ASB13, ASB6, ASPH, ASXL1, ASXL2, ATG16L1, ATP11B, ATP6V1A, ATP6V1G1, ATP8A1, ATP9A, ATPAF1, ATRNL1, ATRX, ATXN1L, AVL9, AZIN1, B3GALNT1, B3GALT6, B4GALT5, BAMBI, BAZ2A, BAZ2B, BCAS3,
BCAT1, BCL2L1, BCL6, BEND4, BET1L, BEX3, BHLHE40, BICD2, BLOC1S5-TXNDC5, BMF, BMPR2, BOK, BORCS7, BPNT2, BRK1, BRSK2, BTBD3, BUD23, C18orf32, C1orf116, C1orf216, C2CD5, C3orf52, C6orf89, CAB39,
CADM2, CALCOCO2, CALCRL, CALD1, CALM1, CALU, CAMK2A, CAMSAP2, CAND1, CANX, CAPRIN2, CAPZA1, CARMIL1, CAVIN1, CBL, CBX1, CBX4, CBX6, CCAR1, CCDC117, CCDC174, CCDC28A, CCDC59, CCDC68, CCDC93,
CCN1, CCND1, CCND3, CCNF, CCNJ, CCNT1, CCNY, CCPG1, CCT2, CCT6A, CCT8, CD47, CD55, CD59, CD83, CDC25B, CDC27, CDC37, CDC42BPA, CDC42BPB, CDCA8, CDCP1, CDH1, CDIPT, CDK10,
CDK17, CDK19, CDK2AP1, CDK6, CDKN1A, CDS2, CDT1, CEBPA, CELF1, CELF2, CENPF, CEP350, CEP85L, CEP97, CERS6, CFAP418, CFL2, CHCHD3, CHCHD4, CHD2, CHD7, CHIC1, CHML, CHMP2B, CHMP7,
CIAO1, CKAP5, CKB, CLEC11A, CLEC16A, CLIC4, CLIP1, CLIP3, CLK3, CLK4, CLTC, CMTM4, CNIH1, CNNM3, CNOT12, COA7, COL18A1, COL4A1, COL4A2, COL5A1, COMMD10, COMT, COPS7B, COX15, COX4I1,
COX6B1, COX7A2L, COXFA4, CPA4, CPD, CPEB3, CPLX2, CPSF2, CPSF6, CPT1A, CRACDL, CRCP, CREB3L2, CREBRF, CREBZF, CREM, CRTAP, CRTC2, CSDE1, CSF1, CSNK1A1, CSNK1D, CSNK1G1, CSNK2A1, CSRNP3,
CTBP1, CTDSP2, CTH, CTNNA1, CTNND1, CTNS, CTR9, CTSB, CTSF, CTTN, CUTC, CYB561, CYBB, CYCS, CYFIP2, CYP1B1, CYP26B1, CYRIB, CYTH1, CYTH3, CZIB, DAB2IP, DBNL, DCAF5, DCAF7,
DCAF8, DCHS1, DCP1A, DCP2, DCTN1, DCTN2, DCTN5, DCTPP1, DDHD1, DDIT4, DDX17, DDX23, DDX3X, DDX42, DDX47, DDX5, DDX55, DDX6, DEK, DENND4B, DENND6A, DESI2, DGCR8, DHCR24, DHX33,
DHX37, DIAPH2, DICER1, DIRAS1, DIRAS2, DIXDC1, DLC1, DLG2, DLG3, DMXL2, DNAAF9, DNAJA1, DNAJB14, DNAJC10, DNAJC11, DNAJC7, DNM1L, DNM3, DOCK9, DPY19L1, DRAM1, DSN1, DST, DUSP22, DUSP7,
DUT, DYNLT2B, DYRK1A, E2F2, E2F3, E2F5, EARS2, EBF1, EBP, ECT2, EDA, EEF1A1, EEIG1, EGFL7, EI24, EID2B, EIF2AK1, EIF3B, EIF3F, EIF4A2, EIF4A3, EIF4EBP2, EIF5B, ELAVL1, ELF1,
ELK3, ELK4, ELL2, ELP2, EMC10, EML4, EMP2, ENC1, ENDOD1, ENPP4, ENTREP3, EPAS1, EPB41L1, EPS15, ERBB3, ERBIN, ERC1, ERCC4, ERGIC2, ERI1, ERO1A, ERP29, ESM1, ESRP2, ESYT2,
ETF1, EXOSC9, EYA3, EZR, FADS1, FAF2, FAM107B, FAM120A, FAM131B, FAM168A, FAM168B, FAM169A, FAM177A1, FAM199X, FAM32A, FAM53B, FASN, FAT1, FAT3, FBXO11, FBXO17, FBXO45, FDX1, FERMT2, FGF12,
FGFR1, FHDC1, FHIP2A, FHL1, FICD, FKBP4, FLCN, FLRT2, FMNL2, FMR1, FNDC3A, FOXF1, FOXM1, FOXN3, FOXP1, FRMD5, FRS2, FTL, FUT9, FXYD5, FXYD6, FYTTD1, FZD3, FZD4, FZD6,
G3BP1, GABARAPL1, GABPA, GABRA1, GABRA4, GALNT7, GAN, GANAB, GAPVD1, GAS2L1, GATA3, GATAD2A, GDAP1, GDAP2, GEMIN2, GFM1, GFRA1, GGCX, GID4, GIGYF1, GINS1, GIT2, GJA1, GLCCI1, GLCE,
GLRB, GM2A, GMFB, GNA12, GNAI2, GNAQ, GNAS, GNS, GOLGA1, GOLGA3, GOLGA8A, GOLGB1, GOLM1, GOLPH3, GOLT1B, GOSR1, GPAM, GPAT4, GPATCH2L, GPD1L, GPNMB, GPR107, GPR161, GPX8, GRAMD1B,
GRAMD2A, GRB14, GREB1, GRHL1, GRIA2, GRIA3, GRPEL2, GRSF1, GSE1, GTF2E1, GTF3A, GUCD1, GXYLT1, H1-0, H6PD, HABP4, HDGF, HECTD3, HELLS, HEMK2, HERC4, HEXA, HGH1, HIF1AN, HIGD1A,
HILPDA, HINT1, HINT3, HIP1R, HMG20A, HMGA2, HMGCR, HMOX1, HNF4A, HNRNPD, HNRNPH3, HNRNPK, HNRNPU, HOMEZ, HOXA11, HOXA13, HS3ST3B1, HSD17B11, HSD17B4, HSP90AA1, HSP90AB1, HSPA13, HSPA8, HSPA9, HYCC1,
HYDIN, HYOU1, IBA57, ICA1, ICMT, IDS, IFFO2, IFNAR1, IFNAR2, IGF1R, IGF2BP1, IGF2R, IGFBP5, IKZF5, IL6ST, ILK, ILRUN, IMMT, ING3, INPP4A, INPPL1, INSR, INTS6, INVS, IP6K1,
IPO5, IPO7, IPPK, IQGAP1, IRF2BPL, IRF4, IST1, ISYNA1, ITGA5, ITSN1, IVNS1ABP, JADE1, JADE3, JAG1, JARID2, JCAD, JMJD1C, KALRN, KANK1, KANK2, KANSL3, KAT14, KAT7, KAZN, KBTBD8,
KCNJ10, KCTD12, KCTD15, KCTD6, KDM3B, KDM5A, KIAA0232, KIDINS220, KIF13A, KIF1B, KIF3B, KLB, KLF11, KLF2, KLF7, KLF9, KLHL15, KLHL28, KLHL42, KMT2A, KPNA1, KPNA6, KPNB1, KSR2, L3MBTL2,
LAMA4, LAMC1, LAMP1, LANCL1, LARP1, LARP4B, LARS2, LASP1, LATS1, LBR, LCOR, LDB2, LDLRAD3, LEMD2, LETM1, LHPP, LIFR, LIMCH1, LIPH, LMBRD2, LMNA, LMO7, LONP2, LPCAT2, LPGAT1,
LPP, LRATD2, LRP2, LRP6, LRPPRC, LRRTM2, LSM4, LUC7L3, LY75, LYN, LYPD1, LYPD6, LYSMD3, MAF, MAGEE1, MAGEF1, MAGI2, MAGT1, MAK16, MAP1B, MAP2, MAP3K1, MAP3K2, MAP3K3, MAP3K7,
MAPK1, MAPK3, MAPRE1, MARCHF8, MARCKS, MAST3, MAX, MBTD1, MBTPS1, MCC, MCU, MDH2, MDM4, MED1, MED13, MED13L, METTL2B, METTL9, MGA, MGAT4A, MGRN1, MICU3, MID1IP1, MIDEAS, MIDN,
MIEF1, MIER3, MIMS2, MINDY2, MKLN1, MKNK2, MKRN2, MLEC, MMD, MMP14, MMS19, MND1, MOB1B, MOBP, MOCS2, MOGS, MORF4L2, MORN4, MOSMO, MPC1, MPHOSPH9, MPZL1, MRFAP1, MRPL24, MRPL42,
MRPL58, MSH2, MSH6, MSI1, MSI2, MSL1, MSL2, MTMR3, MTMR4, MTMR9, MTR, MVD, MXD1, MXD3, MYCBP2, MYH10, MYLK, N4BP2, NACC2, NAGS, NANP, NAP1L1, NAV1, NAV2, NAXD,
NBR1, NCAPD3, NCOA1, NCOA3, NDRG2, NEBL, NECAP1, NECAP2, NECTIN1, NEDD4L, NEFL, NEGR1, NEIL2, NEK6, NEK7, NEMP1, NEMP2, NEXMIF, NFAT5, NFATC4, NFIA, NFIB, NFIX, NGRN, NHLRC2,
NHSL1, NHSL3, NIBAN2, NID1, NID2, NIPSNAP3A, NKAPD1, NKD1, NKIRAS2, NKX3-1, NLN, NOTCH2, NPTX1, NR2C2, NR2F2, NRARP, NRAS, NRCAM, NRIP1, NSD2, NT5DC3, NTPCR, NUBPL, NUCKS1, NUDCD2,
NUDCD3, NUP205, NUP58, NUS1, NUTF2, OAF, OAS2, OCIAD1, ODF2L, ONECUT2, OSBPL8, OSGIN2, OTUD4, OTULIN, P2RY1, PABIR2, PAFAH1B1, PAFAH1B2, PAG1, PAICS, PAIP2, PAK6, PALLD, PALM2AKAP2, PAM,
PANX1, PAQR8, PARD6B, PARD6G, PARVA, PAXBP1, PBX1, PBXIP1, PCDH1, PCDHA1, PCDHA10, PCDHA11, PCDHA12, PCDHA13, PCDHA2, PCDHA3, PCDHA4, PCDHA5, PCDHA6, PCDHA7, PCDHA8, PCDHA9, PCDHAC1, PCDHAC2, PCID2,
PCMTD2, PCNX1, PCNX4, PCSK1, PCYOX1, PDCD10, PDCD6IP, PDE3A, PDE3B, PDE7A, PDHX, PDIA6, PDK4, PDLIM5, PDPR, PDS5A, PEAK1, PECAM1, PEG10, PELP1, PET117, PEX19, PEX26, PFKFB3, PGBD5,
PGF, PGM2L1, PGP, PHACTR2, PHB1, PHC2, PHC3, PHF3, PHYHIP, PI15, PICALM, PIGY, PIK3R1, PIKFYVE, PITPNB, PJA2, PKD2, PLAG1, PLAGL2, PLCL2, PLEKHA2, PLEKHB2, PLEKHG3, PLEKHN1, PLK2,
PLP1, PLPP3, PLSCR4, PLXNA1, PLXNA2, PMAIP1, PMEPA1, PNN, PNPLA4, PNRC2, PODXL, POFUT1, POFUT3, POGK, POGLUT3, POLDIP3, POLR2M, POMK, POU2F1, POU2F2, PPHLN1, PPIF, PPIL2, PPM1F, PPM1L,
PPP1R15B, PPP1R8, PPP1R9B, PPP2R2D, PPP2R5C, PPP3R1, PPTC7, PRICKLE1, PRKAA2, PRKAB1, PRKACB, PRKAG2, PRKCE, PRMT6, PRNP, PROS1, PROX1, PRPF19, PRPF38A, PRR11, PRR15, PRSS23, PRTG, PRXL2A, PSD3,
PSIP1, PSMD2, PTDSS1, PTEN, PTP4A1, PTPN11, PTPN20, PTPN21, PTPRF, PTPRJ, PTTG1IP, PUDP, PUM1, PURA, PXDN, PXN, PYGO2, PYURF, QKI, QSER1, R3HDM2, RAB11FIP1, RAB14, RAB23, RAB28,
RAB31, RAB3C, RAB6B, RAB7A, RAB8B, RABEP1, RAD23B, RAD50, RALA, RALGAPB, RANBP2, RAP2B, RAPGEF2, RAPGEF6, RARA, RASAL2, RASSF2, RBFOX1, RBFOX2, RBM23, RBM28, RBM39, RBM47, RBM8A, RBMS1,
RBMS2, RBSN, RCBTB1, RDH11, REST, RFWD3, RFX4, RFX7, RGMB, RGS2, RHOC, RHOT2, RIMOC1, RIT1, RLIM, RND3, RNF11, RNF145, RNF146, RNF157, RNF19A, RNF213, RNF217, RNF38, RNF4,
RNF43, RNFT2, RNGTT, ROBO2, ROCK2, RORA, RPL17-C18orf32, RPL37, RPL39, RPRD1A, RPRD1B, RPS6KA3, RREB1, RTL6, RTN3, RUBCN, SACS, SAE1, SAMD11, SAMD4A, SAMD8, SARAF, SATB2, SBDS, SBK1,
SCAMP5, SCARB1, SCD, SCD5, SCN1A, SCN2B, SDC2, SDC4, SEC14L1, SEH1L, SELENOH, SELENOT, SEMA4C, SEMA7A, SENP6, SEPTIN11, SEPTIN2, SEPTIN3, SEPTIN4, SEPTIN8, SEPTIN9, SERINC3, SERTAD3, SET, SETD4,
SFXN1, SGMS2, SH3BGRL3, SH3BP4, SH3BP5L, SH3GL2, SH3GL3, SH3PXD2B, SHTN1, SIAH1, SIGMAR1, SIKE1, SIPA1L1, SKAP2, SKIL, SLC12A2, SLC19A2, SLC1A2, SLC23A2, SLC25A25, SLC26A2, SLC29A4, SLC30A7, SLC30A9, SLC31A1,
SLC35A1, SLC35B4, SLC38A1, SLC38A2, SLC38A4, SLC39A1, SLC40A1, SLC45A3, SLC49A4, SLC4A4, SLC5A3, SLC6A15, SLC6A9, SLC71A2, SLC7A1, SLC7A11, SLFN5, SLITRK4, SLK, SMAD1, SMAD4, SMAD5, SMAD7, SMARCC2, SMC1A,
SMG1, SMG5, SMIM13, SMIM14, SMS, SMTN, SMU1, SNAP47, SNAP91, SNN, SNTB2, SNW1, SNX1, SNX18, SNX27, SNX30, SNX33, SON, SORD, SOWAHC, SOX4, SP1, SP4, SPARC, SPDL1,
SPECC1L, SPIN1, SPOPL, SPOUT1, SPTLC2, SQLE, SQSTM1, SRGAP1, SRGAP2, SRP9, SRPRA, SRPRB, SRSF10, SRSF3, SRSF5, SRXN1, SS18, SSH2, SSH3, SSR2, ST13, STAT1, STEAP2, STEAP3, STK3,
STK35, STK38, STK38L, STMN2, STOML1, STRAP, STRN, STRN3, STUB1, SUCLA2, SUCO, SUFU, SULF1, SUMF2, SUN1, SUZ12, SV2B, SYNCRIP, SYNJ2, SYNJ2BP, SYP, TAF11, TAOK1, TARS1, TATDN2,
TATDN3, TBC1D12, TBC1D13, TBC1D16, TBC1D25, TBC1D2B, TBCEL, TBL1XR1, TCEAL9, TCF4, TCTA, TEAD1, TENT4B, TENT5A, TET1, TET2, TFRC, TGFA, TGFBR2, TGIF1, TGIF2, TGOLN2, THADA, THBS1, THBS2,
THEM6, THRB, TIGAR, TIMM17A, TIMMDC1, TIMP2, TLE4, TLK1, TM9SF2, TM9SF3, TMCC1, TMCC3, TMED3, TMEM123, TMEM129, TMEM144, TMEM14B, TMEM170B, TMEM178B, TMEM182, TMEM245, TMEM250, TMEM268, TMEM43, TMEM65,
TMEM87B, TMSB10, TMSB4X, TMUB1, TMX1, TMX3, TNFRSF13C, TNFRSF21, TNKS, TNPO1, TNRC6B, TNRC6C, TOB2, TOMM70, TOP1, TOP2B, TOR1A, TOR1AIP1, TOR1AIP2, TOR3A, TP53BP2, TPD52L2, TPR, TRAF4, TRAK2,
TRAM2, TRIAP1, TRIM23, TRIM25, TRIM33, TRIM35, TRIM37, TRIM44, TRIO, TRIOBP, TRMT2A, TRRAP, TSC22D1, TSC22D3, TSHZ3, TSPAN7, TSPYL2, TST, TTC19, TTC3, TTC9C, TTN, TTPAL, TUB, TUBA1B,
TUBB2A, TUBB3, TUBB6, TUSC2, TWF1, TXLNA, TXNDC5, TXNRD1, TYW3, UAP1, UBA52, UBE2E1, UBE2E3, UBE2G1, UBE2N, UBE2W, UBE3C, UBE4A, UBFD1, UBN2, UBQLN1, UBQLN2, UBR1, UBTD2, UBXN4,
UBXN7, UFM1, UHMK1, UHRF2, UMPS, UNC13A, UNC13B, UPF3B, URM1, USF3, USP37, USP47, USP48, USP9X, UTP14C, UTP3, UTRN, UTY, VAT1L, VCL, VDAC3, VEGFA, VEZF1, VGLL3, VIM,
VIPAS39, VMA21, VPS35, VPS37B, VPS4A, VSTM2A, VTI1B, WASHC5, WBP1L, WDFY1, WDR26, WDR4, WDR48, WDR6, WDR7, WDR91, WSB1, WTAP, WWC1, WWC2, WWC3, WWTR1, XRN1, YAP1, YES1,
YIPF4, YME1L1, YOD1, YTHDF2, YWHAH, ZBED6, ZBTB10, ZBTB18, ZBTB20, ZBTB21, ZBTB33, ZBTB34, ZBTB38, ZBTB39, ZBTB47, ZC3H11A, ZC3HAV1, ZCCHC14, ZCCHC3, ZDHHC3, ZDHHC7, ZDHHC9, ZEB2, ZFHX3, ZFP91,
ZFYVE16, ZIC2, ZKSCAN1, ZKSCAN8, ZMYM3, ZMYM4, ZNF148, ZNF185, ZNF207, ZNF23, ZNF24, ZNF264, ZNF266, ZNF280D, ZNF304, ZNF318, ZNF320, ZNF326, ZNF444, ZNF445, ZNF512B, ZNF518A, ZNF518B, ZNF609, ZNF638,
ZNF672, ZNF689, ZNF792, ZNF827, ZNFX1, ZNRF3, ZSWIM1, ZSWIM4, ZYG11B

microRNA: hsa-miR-205-5p
